microRNA set: positive regulation of neurogenesis (GO:0050769)
Species: Rattus norvegicus
Database: miEAA, GO Annotations indirect mature

microRNAs (2):
- rno-miR-218a-5p
- rno-miR-181a-5p
